# Abnormal cerebral vascular morphology

Organism: Homo sapiens
Source: Human Phenotype Ontology gene annotations
Further genes annotated only to more specific terms: 343

An anomaly of the cerebral blood vessels.

Genes with this phenotype in their diseases (51):
- CLIP2 (CAP-Gly domain containing linker protein 2): Williams syndrome (ORPHA:904, frequent)
- EIF4H (eukaryotic translation initiation factor 4H): Williams syndrome (ORPHA:904, frequent)
- MCCC2 (methylcrotonyl-CoA carboxylase subunit 2): 3-methylcrotonyl-CoA carboxylase deficiency (ORPHA:6, occasional)
- ELN (elastin): Williams syndrome (ORPHA:904, frequent)
- METTL27 (methyltransferase like 27): Williams syndrome (ORPHA:904, frequent)
- RFC2 (replication factor C subunit 2): Williams syndrome (ORPHA:904, frequent)
- ABCC6 (ATP binding cassette subfamily C member 6): Pseudoxanthoma elasticum (ORPHA:758, very frequent)
- BUD23 (BUD23 rRNA methyltransferase and ribosome maturation factor): Williams syndrome (ORPHA:904, frequent)
- PROS1 (protein S): Severe hereditary thrombophilia due to congenital protein S deficiency (ORPHA:743, occasional)
- ENG (endoglin): Hereditary hemorrhagic telangiectasia (ORPHA:774, occasional)
- TMEM270 (transmembrane protein 270): Williams syndrome (ORPHA:904, frequent)
- VPS37D (VPS37D subunit of ESCRT-I): Williams syndrome (ORPHA:904, frequent)
- GTF2IRD1 (GTF2I repeat domain containing 1): Williams syndrome (ORPHA:904, frequent)
- ANTXR1 (ANTXR cell adhesion molecule 1): GAPO syndrome (ORPHA:2067, frequent)
- GTF2I (general transcription factor IIi): Williams syndrome (ORPHA:904, frequent)
- TP53 (tumor protein p53): Essential thrombocythemia (ORPHA:3318, very frequent)
- GUCY1A1 (guanylate cyclase 1 soluble subunit alpha 1): Moyamoya disease with early-onset achalasia (ORPHA:401945, frequent)
- TET2 (tet methylcytosine dioxygenase 2): Essential thrombocythemia (ORPHA:3318, very frequent)
- ANO1 (anoctamin 1): Moyamoya disease (ORPHA:2573, frequent)
- CUL7 (cullin 7): 3M syndrome (ORPHA:2616, occasional)
- EPHB4 (EPH receptor B4): Vein of Galen malformation (ORPHA:1053, very frequent)
- APP (amyloid beta precursor protein): ABetaL34V amyloidosis (ORPHA:324703, frequent); ABeta amyloidosis, Iowa type (ORPHA:324708, very frequent)
- MPL (MPL proto-oncogene, thrombopoietin receptor): Essential thrombocythemia (ORPHA:3318, very frequent)
- DIAPH1 (diaphanous related formin 1): Moyamoya disease (ORPHA:2573, frequent)
- LIMK1 (LIM domain kinase 1): Williams syndrome (ORPHA:904, frequent)
- MCCC1 (methylcrotonyl-CoA carboxylase subunit 1): 3-methylcrotonyl-CoA carboxylase deficiency (ORPHA:6, occasional)
- ENPP1 (ectonucleotide pyrophosphatase/phosphodiesterase 1): Pseudoxanthoma elasticum (ORPHA:758, very frequent)
- AIRE (autoimmune regulator): Autoimmune polyendocrinopathy type 1 (ORPHA:3453, very frequent)
- NCF1 (neutrophil cytosolic factor 1): Williams syndrome (ORPHA:904, frequent)
- PROC (protein C, inactivator of coagulation factors Va and VIIIa): Severe hereditary thrombophilia due to congenital protein C deficiency (ORPHA:745, occasional)
- GDF2 (growth differentiation factor 2): Hereditary hemorrhagic telangiectasia (ORPHA:774, occasional)
- SMAD4 (SMAD family member 4): Hereditary hemorrhagic telangiectasia (ORPHA:774, occasional)
- RNF213 (ring finger protein 213): Moyamoya disease (ORPHA:2573, frequent)
- PIK3CA (phosphatidylinositol-4,5-bisphosphate 3-kinase catalytic subunit alpha): Hemihyperplasia-multiple lipomatosis syndrome (ORPHA:276280, frequent)
- SH2B3 (SH2B adaptor protein 3): Essential thrombocythemia (ORPHA:3318, very frequent)
- WRN (WRN RecQ like helicase): Werner syndrome (ORPHA:902, occasional)
- TBL2 (transducin beta like 2): Williams syndrome (ORPHA:904, frequent)
- CCDC8 (coiled-coil domain containing 8 subunit of 3M complex): 3M syndrome (ORPHA:2616, occasional)
- GNAQ (G protein subunit alpha q): Sturge-Weber syndrome (ORPHA:3205, frequent)
- OBSL1 (obscurin like cytoskeletal adaptor 1): 3M syndrome (ORPHA:2616, occasional)
- CALR (calreticulin): Essential thrombocythemia (ORPHA:3318, very frequent)
- LMNA (lamin A/C): Atypical Werner syndrome (ORPHA:79474, very frequent)
- DNAJC30 (DnaJ heat shock protein family (Hsp40) member C30): Williams syndrome (ORPHA:904, frequent)
- JAK2 (Janus kinase 2): Essential thrombocythemia (ORPHA:3318, very frequent)
- ACVRL1 (activin A receptor like type 1): Hereditary hemorrhagic telangiectasia (ORPHA:774, occasional)
- BAZ1B (bromodomain adjacent to zinc finger domain 1B): Williams syndrome (ORPHA:904, frequent)
- ACTA2 (actin alpha 2, smooth muscle): Moyamoya disease (ORPHA:2573, frequent)
- FKBP6 (FKBP prolyl isomerase family member 6 (inactive)): Williams syndrome (ORPHA:904, frequent)
- PCNT (pericentrin): Microcephalic osteodysplastic primordial dwarfism type II (ORPHA:2637, occasional)
- STX1A (syntaxin 1A): Williams syndrome (ORPHA:904, frequent)
- GTF2IRD2 (GTF2I repeat domain containing 2): Williams syndrome (ORPHA:904, frequent)

Identifier: HP:0100659
Synonyms: Abnormality of the cerebral blood vessels; Abnormality of the cerebral vasculature
Parent terms: is a Abnormal brain morphology; is a Abnormal vascular morphology
Child terms with annotated genes: Stroke (201); Intracranial hemorrhage (171); Cerebral arteriovenous malformation (7); Cerebral vasculitis (3); Abnormal cerebral artery morphology (93); Abnormal cerebral vein morphology (10); Dilation of Virchow-Robin spaces (24); Cerebral cavernous malformation (6)
